microRNA set: neurotensin receptor activity, non-G protein-coupled (GO:0030379)
Species: Homo sapiens
Database: miEAA, GO Annotations indirect mature

microRNAs (10):
hsa-miR-376a-3p, hsa-miR-181c-5p, hsa-miR-181d-5p, hsa-miR-1185-5p, hsa-miR-181a-5p, hsa-miR-222-3p, hsa-miR-181b-5p, hsa-miR-125b-5p, hsa-miR-218-5p, hsa-miR-34a-5p
